Organism: Drosophila melanogaster
Source: Alliance of Genome Resources curated wild-type expression

Genes expressed here (1):
- puc (puckered): (wandering third instar larval stage, in situ reporter) PMID:20209437

Structure: anterior-posterior compartment boundary of the male genital disc
A compartment boundary that divides the male genital disc into anterior and posterior compartments.
Identifier: FBbt:00046047
Parent terms: is a anterior-posterior compartment boundary of the genital disc; part of male genital disc
